TMEM253 (Homo sapiens): relations recorded in curated interaction databases

TMEM253 interacts with RAPGEF5 (IntAct/BioGRID) [PMID 21988832]; TUBA1B (IntAct/BioGRID) [PMID 21988832].